Set: thiamine metabolism
Species: Homo sapiens
Database: Harmonizome dataset KEGG Pathways
Description: The chemical reactions and pathways involving thiamine (vitamin B1), a water soluble vitamin present in fresh vegetables and meats, especially liver. (Gene Ontology, GO_0006772)
Link: http://www.genome.jp/kegg/pathway/hsa/hsa00730.html
Set type: pathway
Association: protein-pathway associations from curated pathways
Measurement: association by literature curation

Genes (8):
MTMR1, THTPA, MTMR2, TPK1, PHPT1, LHPP, NFS1, MTMR6
